# abnormal Wolffian duct morphology

Organism: Mus musculus
Source: Mouse Genome Informatics, Mammalian Phenotype annotations of single-gene genotypes

any structural anomaly of the transient embryonic drainage tubes of the embryonic kidney (mesonephric tubules) that empty into the cloaca and later develop into the ductus deferens in the male

Genes whose perturbation gives this phenotype (29):
- Myo9a (myosin IXa): Myo9a<tm1b(EUCOMM)Wtsi>/Myo9a<tm1b(EUCOMM)Wtsi>
- Mycn (Mycn proto-oncogene, bHLH transcription factor): Mycn<tm1Par>/Mycn<tm1Par> PMID:1459449
- Fgf10 (fibroblast growth factor 10): Fgf10<tm1Wss>/Fgf10<tm1Wss> PMID:12941620
- Mybphl (myosin binding protein H-like): Mybphl<tm1b(KOMP)Wtsi>/Mybphl<tm1b(KOMP)Wtsi>
- Lzts2 (leucine zipper, putative tumor suppressor 2): Lzts2<tm1.1Zsu>/Lzts2<tm1.1Zsu> PMID:21949185
- Gata3 (GATA binding protein 3): Gata3<tm1.2Mbu>/Gata3<tm1.2Mbu> PMID:16319112
- Flvcr2 (feline leukemia virus subgroup C cellular receptor 2): Flvcr2<tm1a(EUCOMM)Hmgu>/Flvcr2<tm1a(EUCOMM)Hmgu>
- Adamts3 (ADAM metallopeptidase with thrombospondin type 1 motif 3): Adamts3<tm1b(KOMP)Wtsi>/Adamts3<tm1b(KOMP)Wtsi>
- Dlg1 (discs large MAGUK scaffold protein 1): Dlg1<tm1Taki>/Dlg1<tm1Taki> PMID:17435047
- Lamc1 (laminin, gamma 1): Lamc1<tm1Umr>/Lamc1<tm1Umr> PMID:12015298
- Tcf7l2 (transcription factor 7 like 2, T cell specific, HMG box): Tcf7l2<tm1a(EUCOMM)Wtsi>/Tcf7l2<tm1a(EUCOMM)Wtsi>
- Fut8 (fucosyltransferase 8): Fut8<em1(IMPC)Wtsi>/Fut8<em1(IMPC)Wtsi>
- Bmp4 (bone morphogenetic protein 4): Bmp4<tm2Blh>/Bmp4<+> PMID:10749566
- H13 (histocompatibility 13): H13<tm1b(KOMP)Wtsi>/H13<tm1b(KOMP)Wtsi>
- Chtop (chromatin target of PRMT1): Chtop<tm1a(EUCOMM)Wtsi>/Chtop<tm1a(EUCOMM)Wtsi>
- Amer1 (APC membrane recruitment 1): Amer1<tm1.2Nbar>/Y PMID:21571217
- Pdzk1 (PDZ domain containing 1): Pdzk1<tm2b(EUCOMM)Wtsi>/Pdzk1<tm2b(EUCOMM)Wtsi>
- Psph (phosphoserine phosphatase): Psph<tm1a(EUCOMM)Hmgu>/Psph<tm1a(EUCOMM)Hmgu>
- Morc2a (microrchidia 2A): Morc2a<em1(IMPC)Wtsi>/Morc2a<em1(IMPC)Wtsi>
- Rala (Ras like proto-oncogene A): Rala<tm1a(EUCOMM)Wtsi>/Rala<tm1a(EUCOMM)Wtsi>
- Gfra1 (glial cell line derived neurotrophic factor family receptor alpha 1): Gfra1<tm1Rosl>/Gfra1<tm1Rosl> PMID:9697851
- Trim45 (tripartite motif-containing 45): Trim45<tm1a(KOMP)Wtsi>/Trim45<tm1a(KOMP)Wtsi>
- Foxc1 (forkhead box C1): Foxc1<ch>/Foxc1<ch> PMID:10704385; Foxc1<ch>/Foxc1<ch> PMID:5500588
- Osr1 (odd-skipped related transcription factor 1): Osr1<tm1Jian>/Osr1<tm1Jian> PMID:16223478; Osr1<tm1Jian>/Osr1<tm1Jian> PMID:16790474
- Inhba (inhibin beta-A): Inhba<tm1Zuk>/Inhba<tm1Zuk> PMID:17592132
- Ssr2 (signal sequence receptor, beta): Ssr2<tm1b(EUCOMM)Wtsi>/Ssr2<tm1b(EUCOMM)Wtsi>
- Traf6 (TNF receptor-associated factor 6): Traf6<tm2a(EUCOMM)Wtsi>/Traf6<tm2a(EUCOMM)Wtsi>
- Anks6 (ankyrin repeat and sterile alpha motif domain containing 6): Anks6<tm1b(KOMP)Wtsi>/Anks6<tm1b(KOMP)Wtsi>
- Cirsr (corepressor of RBPJ and splicing regulator): Cir1<tm3a(KOMP)Wtsi>/Cir1<tm3a(KOMP)Wtsi>

Further genes annotated to more specific terms (13):
Aldh1a2, Ar, B9d2, Dbn1, Emx2, Greb1l, Lhfpl2, Ltap1, Pax2, Polb, Sh3pxd2a, Slc25a20, Wnt9b

Identifier: MP:0003827
Synonyms: abnormal archinephric duct morphology; abnormal ductus mesonephricus; abnormal Gartner's duct morphology; abnormal Leydig's duct morphology; abnormal mesonephric duct morphology; abnormal nephric duct morphology
Parent terms: is a abnormal mesonephros morphology
Child terms with annotated genes: absent Wolffian ducts (6); Wolffian duct degeneration (2); rudimentary Wolffian ducts (2); abnormal Wolffian duct topology (3); abnormal Wolffian duct connection (7)
